# white sponge nevus 2

Organism: Danio rerio
Source: Alliance of Genome Resources disease annotations
Evidence codes: IEA electronic annotation

A white sponge nevus that has material basis in heterozygous mutation in the KRT13 gene on chromosome 17q21.

Associated genes (7):
- krt91 (keratin 91): implicated via orthology, IEA based on KRT13 (Hsa)
- krt96 (keratin 96): implicated via orthology, IEA based on KRT13 (Hsa)
- krt17 (keratin 17): implicated via orthology, IEA based on KRT13 (Hsa)
- krt92 (keratin 92): implicated via orthology, IEA based on KRT13 (Hsa)
- cyt1l (type I cytokeratin, enveloping layer, like): implicated via orthology, IEA based on KRT13 (Hsa)
- cyt1 (type I cytokeratin, enveloping layer): implicated via orthology, IEA based on KRT13 (Hsa)
- krt97 (keratin 97): implicated via orthology, IEA based on KRT13 (Hsa)

Identifier: DOID:0081288
Synonyms: KRT13-related condition; WSN2
Parent terms: is a white sponge nevus; is a autosomal dominant disease
